phosphoric diester hydrolase activity
Homo sapiens, Harmonizome dataset GO Molecular Function Annotations 2025

Catalysis of the hydrolysis of a phosphodiester to give a phosphomonoester and a free hydroxyl group. (Gene Ontology, GO_0008081)

Link: http://amigo.geneontology.org/amigo/term/GO:0008081
Set type: molecular function
Association: gene-molecular function associations from curated gene annotations
Measurement: association by literature curation

Genes (45):
- APEX1 (apurinic/apyrimidinic endodeoxyribonuclease 1)
- APEX2 (apurinic/apyrimidinic endodeoxyribonuclease 2)
- ENPP1 (ectonucleotide pyrophosphatase/phosphodiesterase 1)
- ENPP2 (ectonucleotide pyrophosphatase/phosphodiesterase 2)
- ENPP3 (ectonucleotide pyrophosphatase/phosphodiesterase 3)
- ENPP6 (ectonucleotide pyrophosphatase/phosphodiesterase 6)
- ENPP7 (ectonucleotide pyrophosphatase/phosphodiesterase 7)
- GDE1 (glycerophosphodiester phosphodiesterase 1)
- GDPD1 (glycerophosphodiester phosphodiesterase domain containing 1)
- GDPD2 (glycerophosphodiester phosphodiesterase domain containing 2)
- GDPD3 (glycerophosphodiester phosphodiesterase domain containing 3)
- GDPD4 (glycerophosphodiester phosphodiesterase domain containing 4)
- GDPD5 (glycerophosphodiester phosphodiesterase domain containing 5)
- GPCPD1 (glycerophosphocholine phosphodiesterase 1)
- GPLD1 (glycosylphosphatidylinositol specific phospholipase D1)
- MPPE1 (metallophosphoesterase 1)
- MPPED2 (metallophosphoesterase domain containing 2)
- NAPEPLD (N-acyl phosphatidylethanolamine phospholipase D)
- NOTUM (notum, palmitoleoyl-protein carboxylesterase)
- PDE11A (phosphodiesterase 11A)
- PDIA3 (protein disulfide isomerase family A member 3)
- PLCB1 (phospholipase C beta 1)
- PLCB2 (phospholipase C beta 2)
- PLCB3 (phospholipase C beta 3)
- PLCB4 (phospholipase C beta 4)
- PLCE1 (phospholipase C epsilon 1)
- PLCG1 (phospholipase C gamma 1)
- PLCG2 (phospholipase C gamma 2)
- PLCL1 (phospholipase C like 1 (inactive))
- PLCXD1 (phosphatidylinositol specific phospholipase C X domain containing 1)
- PLCXD2 (phosphatidylinositol specific phospholipase C X domain containing 2)
- PLCXD3 (phosphatidylinositol specific phospholipase C X domain containing 3)
- PLD2 (phospholipase D2)
- PLD3 (phospholipase D family member 3)
- PLD4 (phospholipase D family member 4)
- PLD6 (phospholipase D family member 6)
- PRKCSH (PRKCSH beta subunit of glucosidase II)
- SACK1B (scaffolding CK1 anchoring protein B)
- SMPD1 (sphingomyelin phosphodiesterase 1)
- SMPD2 (sphingomyelin phosphodiesterase 2)
- SMPD3 (sphingomyelin phosphodiesterase 3)
- SMPD4 (sphingomyelin phosphodiesterase 4)
- SMPDL3A (sphingomyelin phosphodiesterase acid like 3A)
- SMPDL3B (sphingomyelin phosphodiesterase acid like 3B)
- TDP2 (tyrosyl-DNA phosphodiesterase 2)
